Organism: Mus musculus
Source: MSigDB 2026.2.Mm, GO biological process

Members (88):
Scrib, Rer1, Dag1, Magi2, Chrdl1, Syngap1, Iqsec2, Nme7, Ssh1, Ift122, Dlg2, Reln, Pigr, Nrxn1, Nsf, Frrs1l, Grin2b, Grik2, Htr1a, Snx27, Grip2, Git1, Ptn, Slc7a11, Thy1,
Ppfia1, Etv5, Lrrtm4, Clec2i, Musk, Itgal, Madcam1, Dlg4, Lhfpl4, Mesd, Agrn, Rapsn, Crkl, Pick1, Zdhhc2, Lrrc7, Dlg3, Flna, Shank3, Shisa7, Slitrk3, Zdhhc12, Lamc1, Gria2, Dvl1,
Apoe, Lrp4, Lamb1, Sorbs1, Cdk5, Itgb2, Dlg1, Akap5, Itga4, Cd81, Nrxn2, Itgb7, Wdr19, Fzd9, Gripap1, Itgb2l, Dnaja3, Cacna1a, Ssna1, Dok7, Cd53, Colq, Nlgn1, Cdh2, Sorbs2,
Shisa6, Tnfaip6, Arhgef9, Gsn, Nlgn2, Gphn, Itgb1bp1, Glra3, Glrb, Lama1, Pak1, Grik5, Lgals9

Set: GOBP_RECEPTOR_CLUSTERING
receptor clustering
Exact source: GO:0043113
